Structure: presumptive tarsal segment 5
Species: Drosophila melanogaster
Database: Alliance of Genome Resources curated wild-type expression
Description: Region of the ventral thoracic disc that will develop into the fifth tarsal segment.
Identifier: FBbt:00046019
Parent terms: is a anlage; part of leg disc

Genes expressed here (14):
- TfAP-2 (Transcription factor AP-2): (prepupal stage P4, immunohistochemistry) PMID:19324031; (prepupal stage P3, immunohistochemistry) PMID:19324031; 3 more
- Sp1 (Sp1): (prepupal stage, immunohistochemistry) PMID:27578786
- nub (nubbin): (late third instar larval stage, immunohistochemistry) PMID:22079694; (early third instar larval stage, immunohistochemistry) PMID:22079694
- bib (big brain): (prepupal stage P1, in situ reporter) PMID:19324031; (prepupal stage P3, in situ reporter) PMID:19324031; 3 more
- Toll-7 (Toll-7): (wandering third instar larval stage, RNA in situ) PMID:21158756
- B-H1 (BarH1): (prepupal stage, immunohistochemistry) PMID:22079694; (third instar larval stage, immunohistochemistry) PMID:22079694; 5 more
- disco (disconnected): (third instar larval stage, in situ reporter) PMID:19756755
- klu (klumpfuss): (third instar larval stage, in situ reporter) PMID:9272953
- Delta (delta): (prepupal stage P3, immunohistochemistry) PMID:19324031; (third instar larval stage, immunohistochemistry) PMID:19324031; 3 more
- Ser (Serrate): (late third instar larval stage, immunohistochemistry) PMID:11714676
- bab2 (bric a brac 2): (prepupal stage P2, immunohistochemistry) PMID:19324031; (prepupal stage P4, immunohistochemistry) PMID:19324031; 3 more
- B-H2 (BarH2): (third instar larval stage, in situ reporter) PMID:22079694
- Dll (Distal-less): (third instar larval stage, immunohistochemistry) PMID:19756755
- btd (buttonhead): (prepupal stage, in situ reporter) PMID:27578786
